Organism: Homo sapiens
Source: DSigDB
Evidence: ChEMBL activity

Targets (3):
- CYP1A2 (cytochrome P450 family 1 subfamily A member 2): AC50 15848.9 nM
- CYP2D6 (cytochrome P450 family 2 subfamily D member 6 (gene/pseudogene)): Potency 25118.9 nM; AC50 3981.07 nM; AC50 25118.9 nM; Potency 3981.1 nM
- THRB (thyroid hormone receptor beta): Potency 8912.5 nM; Potency 28183.8 nM

Compound: 1-(3-Chlorophenyl)piperazine
